Disease: Drug-induced Anemia
Species: Rattus norvegicus
Database: Rat Genome Database disease ontology annotations
Description: A reduction in the number of circulating erythrocytes or in the quantity of hemoglobin caused by the ingestion of some medication.
Identifier: DOID:9000548
Synonyms: Anemia caused by medication; Anemia due to medication
Parent terms: is a anemia
Evidence codes: ISO sequence orthology

Genes annotated directly (3):
- Gstm1 (glutathione S-transferase mu 1): susceptibility, ISO PMID:23812950
- Gstt1 (glutathione S-transferase theta 1): susceptibility, ISO PMID:23812950
- Ifnl3 (interferon, lambda 3): severity, ISO PMID:26933517
